Phenotype: trunk neural crest cell
Species: Danio rerio
Database: ZFIN single-gene phenotypes, by affected structure or process
Description: A cell of the trunk neural crest.
Identifier: ZFA:0009004
Synonyms: trunk neural crest cells
Parent terms: is a neural crest cell; part of trunk neural crest
Aspect: zebrafish anatomy

Genes whose perturbation gives this phenotype (11):
- sh3pxd2aa (SH3 and PX domains 2Aa): (morphology) vu234Tg + MO1-sh3pxd2aa ZDB-PUB-110803-32
- pax3a (paired box 3a): (decreased amount) WT + MO3-pax3a ZDB-PUB-080422-3
- mmp17b (matrix metallopeptidase 17b): (mislocalised) AB/TU + MO1-mmp17b ZDB-PUB-131112-3; (mislocalised) AB/TU + MO2-mmp17b ZDB-PUB-131112-3
- bmp7a (bone morphogenetic protein 7a): (decreased amount) bmp7a<ty68a/ty68a> ZDB-PUB-000309-37
- kitlga (kit ligand a): (elongated) kitlga<tc244b/tc244b>; w47Tg; zf148Tg ZDB-PUB-130211-11; (mislocalised) kitlga<tc244b/tc244b>; w47Tg; zf148Tg ZDB-PUB-130211-11; (morphology) kitlga<tc244b/tc244b>; w47Tg; zf148Tg ZDB-PUB-130211-11
- lef1 (lymphoid enhancer binding factor 1): (positional polarity) WT + MO1-lef1 ZDB-PUB-051019-12; (decreased amount) w25Tg + MO1-lef1 ZDB-PUB-051019-12
- pard3ab (par-3 family cell polarity regulator alpha, b): (disorganized) pard3ab<fh305/fh305>; ml2Tg; vu234Tg ZDB-PUB-140819-6; (disorganized) pard3ab<fh305/fh305> ZDB-PUB-140819-6; (shape) pard3ab<fh305/fh305> ZDB-PUB-140819-6; 2 more
- smad5 (SMAD family member 5): (decreased amount) smad5<dtc24/+> ZDB-PUB-000309-37
- arl6ip1 (ARL6 interacting reticulophagy regulator 1): (mislocalised) AB + MO1-arl6ip1 + MO4-tp53 ZDB-PUB-120326-14; (mislocalised) AB + MO1-arl6ip1 ZDB-PUB-120326-14
- cdx4 (caudal type homeobox 4): (spatial pattern) cdx4<ch107/ch107> ZDB-PUB-210815-1; (spatial pattern) cdx4<ch107/ch107>; vu234Tg/vu234Tg ZDB-PUB-210815-1
- nrarpa (NOTCH regulated ankyrin repeat protein a): (positional polarity) WT + MO1-nrarpa ZDB-PUB-051019-12; (decreased amount) w25Tg + MO1-nrarpa ZDB-PUB-051019-12
